Organism: Homo sapiens
Source: Harmonizome dataset GeneRIF Biological Term Annotations
Set type: biological term
Association: gene-biological term associations from literature-supported statements describing functions of genes
Measurement: association by literature curation

Genes (40):
- AGO4 (argonaute RISC component 4)
- ALB (albumin)
- AMPH (amphiphysin)
- AR (androgen receptor)
- BHLHE40 (basic helix-loop-helix family member e40)
- CDC25B (cell division cycle 25B)
- CHRNA3 (cholinergic receptor nicotinic alpha 3 subunit)
- CR2 (complement C3d receptor 2)
- CRTC2 (CREB regulated transcription coactivator 2)
- CX3CL1 (C-X3-C motif chemokine ligand 1)
- DICER1 (dicer 1, ribonuclease III)
- E2F4 (E2F transcription factor 4)
- EGFR (epidermal growth factor receptor)
- ETS1 (ETS proto-oncogene 1, transcription factor)
- FAS (Fas cell surface death receptor)
- FOXM1 (forkhead box M1)
- IL21 (interleukin 21)
- IL6 (interleukin 6)
- IL7R (interleukin 7 receptor)
- ITGA3 (integrin subunit alpha 3)
- ITGB1 (integrin subunit beta 1)
- KDM5A (lysine demethylase 5A)
- LCE3D (late cornified envelope 3D)
- LIPC (lipase C, hepatic type)
- MAN1A1 (mannosidase alpha class 1A member 1)
- MAN1B1 (mannosidase alpha class 1B member 1)
- MAN1C1 (mannosidase alpha class 1C member 1)
- MIR222 (microRNA 222)
- MTOR (mechanistic target of rapamycin kinase)
- NCAM1 (neural cell adhesion molecule 1)
- OPN1LW (opsin 1, long wave sensitive)
- OS9 (OS9 endoplasmic reticulum lectin)
- PHOX2A (paired like homeobox 2A)
- PLG (plasminogen)
- POU5F1 (POU class 5 homeobox 1)
- PSCA (prostate stem cell antigen)
- SERPINA1 (serpin family A member 1)
- TDP1 (tyrosyl-DNA phosphodiesterase 1)
- TNFRSF17 (TNF receptor superfamily member 17)
- VDR (vitamin D receptor)

Set: terminally
